# dynorphin receptor activity

Organism: Bos taurus
Source: Gene Ontology annotations
Aspect: molecular function
Evidence codes: IBA biological aspect of ancestor; IEA electronic annotation; ISS sequence or structural similarity

Combining with a dynorphin peptide, and transmitting the signal across the membrane by activating an associated G-protein. Dynorphin is any opioid peptide that is generated by cleavage of the precursor protein prodynorphin.

Genes annotated directly (1):
- OPRK1 (opioid receptor kappa 1): enables, IEA; ISS; IBA

Identifier: GO:0038048
Parent terms: is a G protein-coupled opioid receptor activity; is a G protein-coupled peptide receptor activity
